# allantoate deiminase activity

Organism: Candida albicans SC5314
Source: Gene Ontology annotations
Aspect: molecular function
Evidence codes: IBA biological aspect of ancestor

Catalysis of the reaction: allantoate + H2O + 2 H+ = (S)-2-ureidoglycine + NH4+ + CO2.

Genes annotated directly (1):
- CAALFM_C209810CA (uncharacterized protein): enables, IBA

Identifier: GO:0047652
Parent terms: is a hydrolase activity, acting on carbon-nitrogen (but not peptide) bonds, in linear amidines
